OSGEPL1
Homo sapiens, miEAA, NPInter mature

microRNAs (12):
hsa-miR-10a-3p, hsa-miR-10b-3p, hsa-miR-1197, hsa-miR-190a-5p, hsa-miR-190b-5p, hsa-miR-30b-3p, hsa-miR-3144-3p, hsa-miR-335-3p, hsa-miR-4284, hsa-miR-4291, hsa-miR-494-3p, hsa-miR-516b-3p
